Organism: Xenopus laevis
Source: Gene Ontology annotations
Aspect: molecular function
Evidence codes: IEA electronic annotation

Genes annotated directly: enables, IEA (4):
pigp.L, piga.L, pigc.L, pigq.L

GO term: phosphatidylinositol N-acetylglucosaminyltransferase activity
Catalysis of the reaction: UDP-N-acetyl-D-glucosamine + phosphatidylinositol = UDP + N-acetyl-D-glucosaminylphosphatidylinositol.
Identifier: GO:0017176
Parent terms: is a acetylglucosaminyltransferase activity
